ribosomal large subunit biogenesis (GO:0042273)
Drosophila melanogaster, FlyEnrichr library GO Biological Process 2018

Set type: genes annotated to a Gene Ontology biological process

Genes (48):
CG10185 CG10286 CG11563 CG11583 CG13096 CG13175 CG13185 CG1542 CG1785 CG3817 CG6712 CG6724 CG6769 CG7006 CG8545 eIF6 hoip Ip259 l(2)k09848 mRpL1 mRpL11 mRpL20 NHP2 Nle Noc2
Non3 Ns1 ppan Rbm13 RpL10 RpL10Aa RpL10Ab RpL11 RpL12 RpL14 RpL23A RpL24 RpL24-like RpL26 RpL3 RpL35A RpL5 RpL6 RpL7A RpLP0 RpLP0-like Surf6 Wdr37
